Organism: Homo sapiens
Source: Enrichr library DisGeNET
Set type: genes associated with a disease
Resource: https://www.disgenet.org

Genes (43):
- PTK2 (protein tyrosine kinase 2)
- KIT (KIT proto-oncogene, receptor tyrosine kinase)
- CFL2 (cofilin 2)
- MYOCD (myocardin)
- ELN (elastin)
- CDKN2A (cyclin dependent kinase inhibitor 2A)
- CALD1 (caldesmon 1)
- CARD14 (caspase recruitment domain family member 14)
- MYLK (myosin light chain kinase)
- MIR320A (microRNA 320a)
- JAK1 (Janus kinase 1)
- OSTN (osteocrin)
- GAS6 (growth arrest specific 6)
- TYRO3 (TYRO3 protein tyrosine kinase)
- IFNG (interferon gamma)
- DAP (death associated protein)
- ACTG2 (actin gamma 2, smooth muscle)
- SPINT2 (serine peptidase inhibitor, Kunitz type 2)
- PTEN (phosphatase and tensin homolog)
- PLAGL1 (PLAG1 like zinc finger 1)
- FZD6 (frizzled class receptor 6)
- STAT3 (signal transducer and activator of transcription 3)
- CD34 (CD34 molecule)
- CDSN (corneodesmosin)
- PTDSS1 (phosphatidylserine synthase 1)
- SLMAP (sarcolemma associated protein)
- CSF1 (colony stimulating factor 1)
- BCL6 (BCL6 transcription repressor)
- MED12 (mediator complex subunit 12)
- TP53 (tumor protein p53)
- VCAN (versican)
- SRC (SRC proto-oncogene, non-receptor tyrosine kinase)
- DES (desmin)
- PSMB9 (proteasome 20S subunit beta 9)
- ESR1 (estrogen receptor 1)
- KRAS (KRas proto-oncogene, GTPase)
- SPINT1 (serine peptidase inhibitor, Kunitz type 1)
- NOTCH3 (notch receptor 3)
- HHAT (hedgehog acyltransferase)
- ROR2 (ROR family WNT receptor 2)
- CASQ2 (calsequestrin 2)
- NAA10 (N-alpha-acetyltransferase 10, NatA catalytic subunit)
- DMD (dystrophin)

Gene list: LATERAL MENINGOCELE SYNDROME
